Organism: Homo sapiens
Source: Harmonizome dataset HMDB Metabolites of Enzymes
Set type: metabolite
Association: protein-metabolite associations by manual literature curation
Measurement: association by literature curation

Genes (34):
- APOA1 (apolipoprotein A1)
- APOA4 (apolipoprotein A4)
- APOA5 (apolipoprotein A5)
- APOB (apolipoprotein B)
- APOC3 (apolipoprotein C3)
- APOE (apolipoprotein E)
- CD36 (CD36 molecule (CD36 blood group))
- CEL (carboxyl ester lipase)
- CES1 (carboxylesterase 1)
- CETP (cholesteryl ester transfer protein)
- CPT1A (carnitine palmitoyltransferase 1A)
- CPT1B (carnitine palmitoyltransferase 1B)
- CPT2 (carnitine palmitoyltransferase 2)
- DGAT1 (diacylglycerol O-acyltransferase 1)
- DGAT2 (diacylglycerol O-acyltransferase 2)
- LIPA (lipase A, lysosomal acid type)
- LIPC (lipase C, hepatic type)
- LIPE (lipase E, hormone sensitive type)
- LIPF (lipase F, gastric type)
- LIPG (lipase G, endothelial type)
- LPL (lipoprotein lipase)
- MGLL (monoglyceride lipase)
- MOGAT1 (monoacylglycerol O-acyltransferase 1)
- MOGAT2 (monoacylglycerol O-acyltransferase 2)
- MOGAT3 (monoacylglycerol O-acyltransferase 3)
- MTTP (microsomal triglyceride transfer protein)
- P4HB (prolyl 4-hydroxylase subunit beta)
- PLB1 (phospholipase B1)
- PNLIP (pancreatic lipase)
- PNLIPRP1 (pancreatic lipase related protein 1)
- PNLIPRP2 (pancreatic lipase related protein 2 (gene/pseudogene))
- PNPLA3 (patatin like domain 3, 1-acylglycerol-3-phosphate O-acyltransferase)
- PNPLA4 (patatin like domain 4, phospholipase and triacylglycerol lipase)
- SLC27A1 (solute carrier family 27 member 1)

Gene list: TG(24:1(15Z)/18:0/18:3(9Z,12Z,15Z))
Link: http://www.hmdb.ca/metabolites/HMDB51974
